MECP2
Homo sapiens, Harmonizome dataset Pathway Commons Protein-Protein Interactions

methyl CpG binding protein 2. DNA methylation is the major modification of eukaryotic genomes and plays an essential role in mammalian development. Human proteins MECP2, MBD1, MBD2, MBD3, and MBD4 comprise a family of nuclear proteins related by the presence in each of a methyl-CpG binding domain (MBD). Each of these proteins, with the exception of MBD3, is capable of binding specifically to methylated DNA. MECP2, MBD1 and MBD2 can also repress transcription from methylated gene promoters. In contrast to other MBD family members, MECP2 is X-linked and subject to X inactivation. MECP2 is dispensible in stem cells, but is essential for embryonic development. MECP2 gene mutations are the cause of most cases of Rett syndrome, a progressive neurologic developmental disorder and one of the most common causes of mental retardation in females. [provided by RefSeq, Jul 2009] (NCBI Entrez Gene Database, 4204)

Link: http://www.ncbi.nlm.nih.gov/gene/4204
Set type: interacting protein
Association: protein-protein associations from low-throughput or high-throughput protein-protein interaction data
Measurement: association by data aggregation

Genes (53):
- CAT (catalase)
- CBX1 (chromobox 1)
- CBX3 (chromobox 3)
- CBX5 (chromobox 5)
- CCND1 (cyclin D1)
- CDKL5 (cyclin dependent kinase like 5)
- CXCL10 (C-X-C motif chemokine ligand 10)
- DNMT1 (DNA methyltransferase 1)
- DNMT3B (DNA methyltransferase 3 beta)
- ELAVL1 (ELAV like RNA binding protein 1)
- ESR1 (estrogen receptor 1)
- GTF2B (general transcription factor IIB)
- H2AC20 (H2A clustered histone 20)
- H2BC21 (H2B clustered histone 21)
- H3C15 (H3 clustered histone 15)
- H4C6 (H4 clustered histone 6)
- HDAC1 (histone deacetylase 1)
- HDAC2 (histone deacetylase 2)
- HECW2 (HECT, C2 and WW domain containing E3 ubiquitin protein ligase 2)
- HIPK2 (homeodomain interacting protein kinase 2)
- HMGB1 (high mobility group box 1)
- HPDL (4-hydroxyphenylpyruvate dioxygenase like)
- LBR (lamin B receptor)
- NCOR1 (nuclear receptor corepressor 1)
- NRF1 (nuclear respiratory factor 1)
- NSD2 (nuclear receptor binding SET domain protein 2)
- PPARG (peroxisome proliferator activated receptor gamma)
- PRPF40A (pre-mRNA processing factor 40A)
- PRPF40B (pre-mRNA processing factor 40B)
- RBPJ (recombination signal binding protein for immunoglobulin kappa J region)
- RCOR1 (REST corepressor 1)
- SIN3A (SIN3 transcription regulator family member A)
- SIN3B (SIN3 transcription regulator family member B)
- SKI (SKI proto-oncogene)
- SLC1A2 (solute carrier family 1 member 2)
- SMARCA2 (SWI/SNF related BAF chromatin remodeling complex subunit ATPase 2)
- SMARCB1 (SWI/SNF related BAF chromatin remodeling complex subunit B1)
- SMARCC1 (SWI/SNF related BAF chromatin remodeling complex subunit C1)
- SMARCE1 (SWI/SNF related BAF chromatin remodeling complex subunit E1)
- SMC3 (structural maintenance of chromosomes 3)
- SOX18 (SRY-box transcription factor 18)
- SOX2 (SRY-box transcription factor 2)
- SP1 (Sp1 transcription factor)
- SP3 (Sp3 transcription factor)
- SPI1 (Spi-1 proto-oncogene)
- SUMO2 (small ubiquitin like modifier 2)
- SUV39H1 (SUV39H1 histone lysine methyltransferase)
- TERF2 (telomeric repeat binding factor 2)
- TRMT13 (tRNA methyltransferase 13)
- UBC (ubiquitin C)
- XPC (XPC complex subunit, DNA damage recognition and repair factor)
- YBX1 (Y-box binding protein 1)
- YY1 (YY1 transcription factor)
